Set: conjunctival hamartoma
Species: Homo sapiens
Database: Harmonizome dataset HPO Gene-Disease Associations
Description: A hamartoma (disordered proliferation of mature tissues) of the conjunctiva. (Human Phenotype Ontology, HP_0100780)
Link: http://compbio.charite.de/hpoweb/showterm?id=HP:0100780
Set type: phenotype
Association: gene-phenotype associations by mapping disease genes to disease phenotypes
Measurement: association by data aggregation

Genes (9):
- AKT1 (AKT serine/threonine kinase 1)
- KLLN (killin, p53 regulated DNA replication inhibitor)
- KRT1 (keratin 1)
- KRT10 (keratin 10)
- PIK3CA (phosphatidylinositol-4,5-bisphosphate 3-kinase catalytic subunit alpha)
- PTEN (phosphatase and tensin homolog)
- SDHB (succinate dehydrogenase complex iron sulfur subunit B)
- SDHC (succinate dehydrogenase complex subunit C)
- SDHD (succinate dehydrogenase complex subunit D)
